# phosphoribulokinase activity

Organism: Arabidopsis thaliana
Source: Gene Ontology annotations
Aspect: molecular function
Evidence codes: IDA direct assay; IEA electronic annotation

Catalysis of the reaction: D-ribulose 5-phosphate + ATP = D-ribulose 1,5-bisphosphate + ADP + 2 H+.

Genes annotated directly (1):
- PRK (phosphoribulokinase): enables, IDA PMID:16258009; IEA

Identifier: GO:0008974
Parent terms: is a kinase activity; is a phosphotransferase activity, alcohol group as acceptor
